# peritoneal mesothelioma

Organism: Homo sapiens
Source: Alliance of Genome Resources disease annotations
Evidence codes: IAGP association of genotype and phenotype

A peritoneum cancer that develops from cells of the mesothelium and is located in the peritoneum.

Associated genes (1):
- TRAF7 (TNF receptor associated factor 7): implicated, IAGP PMID:30171198

Identifier: DOID:1788
Synonyms: advanced malignant mesothelioma of peritoneum; advanced malignant peritoneal mesothelioma; malignant mesothelioma of peritoneum; malignant peritoneal mesothelioma
Parent terms: is a peritoneum cancer; is a malignant mesothelioma
